Gene set: RERF-LC-MS
Species: Homo sapiens
Database: Harmonizome dataset COSMIC Cell Line Gene Mutation Profiles
Set type: cell line
Association: gene-cell line associations by mutation of gene in cell line
Measurement: gene mutation by data aggregation

Genes (404):
FBLN1, MDN1, ATP9B, TMEM187, DOT1L, ZNF93, ADAMTS12, ZFYVE26, OOEP, ACAD11, HMCN1, DUSP15, TMEM161A, CCT4, PCDHGA10, IYD, CHRNA2, COPB1, PTPRN2, SETD5, IQSEC1, RPL6, EFCAB6, OTOG, CNDP1,
PALS1, DRC1, SERPINB5, SPAG16, VWA3A, ANKRD17, NTN5, CDK5RAP2, INS-IGF2, NOB1, TAS2R14, TENM4, SLC39A1, OR4Q3, SEC24D, SEC16B, TP53, NKX2-5, SLAMF1, LRRC31, LRRC71, UNC80, TMEM232, GCG, BRIP1,
MAPK7, TSPO, ANKRD26, GOLGA6B, POTEH, NFATC2, KRTAP10-2, CSAD, ANKIB1, PARP12, SHANK2, ZC3HAV1L, PLEC, SNCAIP, CAPN14, CAPN1, PLEK2, SLC61A1, TELO2, STAC, DPT, NOS3, CLEC16A, GARIN4, DDO,
TMEM18, EMID1, GPR156, TTN, BLM, UHMK1, NR2C2, FRG2C, ZNF585A, GCNT3, TSPYL6, HYAL3, DNAI7, MUC19, ICMT, ZGPAT, ARAP2, ECT2L, PCNT, NTNG1, SLC17A8, OR2T33, ISX, PSMB4, SCRIB,
HSD17B8, GOLGA3, OPHN1, TPTE2, TLR3, ACOX3, EMC9, PAX5, KRTAP13-1, DYNC2I1, PPEF2, PAN3, RAD23A, SMARCAL1, IFIH1, RALGAPB, SYCP3, CYP24A1, NSMAF, ANKRD54, TTC28, ZMYND15, EPHB6, CCDC144A, KAT6A,
ERVW-1, VCAN, TAB3, CIAO2B, OPTC, TBX19, MYL12B, DVL1, ACAD10, SLC22A12, CLUL1, LONRF1, PTGES3, MGAT4B, IL17RC, MTHFD1, AFF4, SLC6A17, PTPN21, CELSR3, PLCE1, NEURL1, RP1L1, ZNF732, SAAL1,
RRBP1, CRACD, COMMD4, PRSS55, MSH2, KDM4B, VSIG8, MAP3K19, ZFAND3, LSM11, PRAMEF1, STX2, AMIGO2, BCL9L, ANKRD13C-DT, OR5H14, IGSF3, ULK4, NYAP2, ANKRD30B, PCLO, MUC16, ZNF292, AXIN2, TG,
FAM163B, CDH4, ARL14, OBSCN, RYR2, GH1, MAPKAPK3, SYDE2, EDAR, NAV3, HLA-C, OC90, ANK1, CHUK, SAMD9L, CFAP43, ELOVL2, CEP76, SS18L1, KMT2C, CATSPERT, SLC75A1, SERPINB11, DRC12, CACNA1C,
UHRF2, RAN, CYP21A2, OTOA, COBLL1, GCN1, MAGEC1, PDIA4, CCDC110, AKAP13, KBTBD7, SLFN13, LRRC8D, SLC37A1, HLA-B, ALOX12B, MMRN1, FBN3, CRYBB3, MAP1A, CCR6, DLC1, TNIP1, GRB10, MYO18A,
NUP98, DCST1, DDR2, RPUSD3, NELL2, ADGRF1, USH2A, OR2T2, KEL, ITPKB, UBR5, ZNF396, AUTS2, MAML1, CCL7, FAM171B, ASTN2, CDCA2, MYO15A, GP9, ZNF257, PCDHA12, IL17RD, BICRAL, TRPV1,
ZNF592, PPP5C, API5, BTBD8, SNX8, FGFR2, KIF27, GOLGA4, DNAH10, HEATR1, PLA2G4D, RAB11FIP3, IL12RB1, ALMS1, KRTAP5-10, MAPK15, SPEF2, HOXA3, MAP3K9, SNTG1, CHGB, GFRA3, FAM13A, KCTD8, HYDIN,
DNAH3, FCRL2, UBE4B, KRT13, NXF5, AKAP1, MUC12, BPGM, ARSF, CEACAM1, IGFN1, ADGRG7, SLC6A13, HASPIN, STC2, OR4F5, DYNC1H1, AFF2, MPHOSPH9, RP1, DAB1, OR2AK2, NUP210, OTOGL, RNASEL,
SIPA1L1, SLC39A6, MAN2A1, CRIPAK, FAM47A, MSGN1, LAMA5, WASH3P, CLCN1, BRD1, OAS2, MYH10, KRABD4, FTH1P19, RIMS2, PKP4, KLHL2, CIDEC, RYR3, TRHDE, KEAP1, ALLC, TENM1, ABCA2, DSP,
GDF6, HEATR3, MIPOL1, NIPAL3, SMPDL3A, TRPV2, ZNF862, LIAS, NXPH1, TTC39C, GLIS1, PPFIA2, CYP2A7, LRRC8C, TRPM4, PCDHA2, SPOCK3, PRDM14, STAB1, KYAT3, NTRK3, KIF4A, ZMYM4, EP400, NSD3,
ANO7, MARCHF10, BOC, UBN1, ROBO2, SVEP1, IGFBP1, IFT56, DENND1C, GPR152, CRYBA4, ZNF678, RAPGEF1, NBPF10, BAIAP2L1, CSF2, IL1R1, UROD, KATNAL1, LAMB4, TXLNB, DCDC2B, KCNQ4, GOLGA8H, DSG1,
NACA, HTR2B, TRMT1L, SERBP1, HYCC1, NSMCE1, WIPI1, OR5L1, SLC5A8, CCDC68, TRANK1, DLGAP3, PCDHB7, MRPL47, SNED1, HLA-DQB1, LRRC37A3, NETO1, ZFHX3, PCDH17, SHANK1, NUAK2, ULK1, ALDH18A1, ZDHHC8,
RELT, PLIN1, NOS1, COL5A2
